# PMC8519939-41525 2021 248 MOESM5 ESM.xlsx-VEGF A UP V1 DN-Ensemble Gene ID

Organism: Homo sapiens
Source: Enrichr library Rummagene signatures
Set type: gene sets mined from supplementary tables of open-access papers
Resource: https://rummagene.com/

Labelled up (195):
AASS, ACADM, ACE, ADAM9, ADTRP, AIMP1, AMD1, AMPH, ANGPT2, AQP8, ARHGAP29, ARMC6, ASPH, ATIC, ATP13A3, ATP8B3, B4GALT5, BAK1, BAZ1A, BCL10, BCLAF1, BIRC5, BUB1, BUB1B, CACNA2D1,
CBL, CCDC86, CCL15, CCL23, CCNB1, CCNB2, CCNE1, CCNH, CD8B, CD8B2, CDC27, CDC42EP2, CDC45, CDKN3, CEBPZ, CENPA, CENPE, CEP131, CEP170, CHM, CKS2, CNTFR, CPA3, CRYZ, CSE1L,
CTNNAL1, CYB561D2, DBF4, DDX21, DHFR, DHFR2, DHX29, DKK1, DLGAP5, DNAJC13, EIF2S3, EIF2S3B, EPM2AIP1, EXO1, FABP4, FKBP5, FLT1, GABBR2, GATA6, GPR37, GPR4, H2BC5, HIRA, HMMR, IL33R,
IL6, INHBB, IPO5, ITGA2, ITGB3, KIF11, KIF22, KIF23, KLF9, LMNB1, LRP8, LRRC17, LRRFIP1, MACIR, MAD2L1, MAFK, MAP1B, MAP3K7, MAPK6, MBD4, MCM4, MDN1, MEST, MFAP3, MKLN1,
MMP14, MMRN1, MPHOSPH6, MRPL19, MT1X, MT2A, MYO5A, NBN, NCOA3, NDC80, NEK7, NOC2L, NR2F1, NRP1, NUDT21, NUP155, NUP50, ORC2, OSTF1, PAPOLA, PCDH7, PGAP1, PHKA1, PLCL1, PLK4,
PNN, PNO1, POP1, POP5, PPIG, PRKACB, PRMT3, PRPF40A, PSD3, PTPRD, PTPRE, PUM3, RAB3B, RAP1A, RASA2, RDH11, RECQL, RFC4, RGS2, RGS4, RGS5, RIF1, RND3, RNF6, ROM1,
RP2, RPGR, RRM2, RRP12, RRS1, SACS, SAT1, SCAF11, SEL1L, SERPINB2, SETBP1, SKIC3, SLC30A9, SLC4A7, SLC7A2, SMC4, SPAG5, SPTLC2, STEAP1, STEAP1B, SULT1B1, TFAM, TGFBI, THOC2, TLE3,
TMEM259, TMPO, TNP1, TRAPPC8, TRIM25, TRMU, TSPAN8, TTK, TWF1, UAP1, UCHL3, UFL1, UGP2, USP13, VEGFC, VRK1, XRCC4, YES1, ZC3H15, ZNF670

Study: PMC8519939
